Organism: Homo sapiens
Source: GenCC gene-disease validity submissions

Genes (1):
- ARX (aristaless related homeobox): supportive (x-linked, Orphanet) PMID:17664401

Disease: infantile epileptic-dyskinetic encephalopathy
Identifier: MONDO:0018226
